decreased epididymal fat pad weight
Mus musculus, Mouse Genome Informatics, Mammalian Phenotype annotations of single-gene genotypes

less than average weight of the encapsulated adipose tissue associated with the epididymis

Identifier: MP:0009289
Synonyms: decreased epididymal fat depot weight; decreased periepididymal fat pad weight; reduced epididymal fat depot weight; reduced epididymal fat pad weight
Parent terms: is a abnormal epididymal fat pad weight

Genes whose perturbation gives this phenotype (63):
- Acer1 (alkaline ceramidase 1): Acer1<tm1a(EUCOMM)Wtsi>/Acer1<tm1a(EUCOMM)Wtsi> PMID:27126290
- Acot13 (acyl-CoA thioesterase 13): Acot13<tm1Deco>/Acot13<tm1Deco> PMID:22345407
- Actb (actin, beta): Actb<tm3.1(Sirt1)Npa>/Actb<+> PMID:17877786
- Adig (adipogenin): Adig<tm1.1(KOMP)Vlcg>/Adig<tm1.1(KOMP)Vlcg> PMID:33691105
- Agt (angiotensinogen): Agt<tm1Afu>/Agt<tm1Afu> PMID:11606482
- Angptl3 (angiopoietin-like 3): Angptl3<tm1Kfuj>/Angptl3<tm1Kfuj> PMID:16508209
- Ap1s2 (adaptor-related protein complex 1, sigma 2 subunit): Ap1s2<tm1Pschu>/Y PMID:24928897
- Apoe (apolipoprotein E): Apoe<tm1Unc>/Apoe<tm1Unc> PMID:10684907
- Apol6 (apolipoprotein L 6): Apol6<em1Hsul>/Apol6<em1Hsul> PMID:38167864
- Arv1 (ARV1 homolog, fatty acid homeostasis modulator): Arv1<tm1.2Geno>/Arv1<tm1.2Geno> PMID:29491146
- Atp6ap2 (ATPase, H+ transporting, lysosomal accessory protein 2): Atp6ap2<em1Nira>/Y PMID:33890822
- Bcat2 (branched chain aminotransferase 2, mitochondrial): Bcat2<tm1.2Clyn>/Bcat2<tm1.2Clyn> PMID:17767905
- C1qtnf2 (C1q and tumor necrosis factor related protein 2): C1qtnf2<tm1Lex>/C1qtnf2<tm1Lex> PMID:31439668
- Ccdc92 (coiled-coil domain containing 92): Ccdc92<tm1a(KOMP)Mbp>/Ccdc92<tm1a(KOMP)Mbp> PMID:36594018
- Cebpb (CCAAT/enhancer binding protein beta): Cebpb<tm1Vpo>/Cebpb<tm1Vpo> PMID:15762841
- Crbn (cereblon): Crbn<tm1Csp>/Crbn<tm1Csp> PMID:23349485
- Dok1 (docking protein 1): Dok1<tm1Yyam>/Dok1<tm1Yyam> PMID:18204460
- Dusp1 (dual specificity phosphatase 1): Dusp1<tm1Brv>/Dusp1<tm1Brv> PMID:16814733
- Esrra (estrogen related receptor, alpha): Esrra<tm1Vgi>/Esrra<tm1Vgi> PMID:14585956
- Ffar3 (free fatty acid receptor 3): Ffar3<tm1Reh>/Ffar3<tm1Reh> PMID:18931303
- Fmo5 (flavin containing monooxygenase 5): Fmo5<tm1Eshe>/Fmo5<tm1Eshe> PMID:26049045
- G0s2 (G0/G1 switch gene 2): G0s2<tm1(KOMP)Vlcg>/G0s2<tm1(KOMP)Vlcg> PMID:24583640
- Ghr (growth hormone receptor): Ghr<tm1Jjk>/Ghr<tm1Jjk> PMID:15601831; Ghr<tm1.1Jero>/Ghr<tm1.1Jero> PMID:19884384
- Gnas (GNAS complex locus): Gnas<tm1Lsw>/Gnas<+> PMID:10712433
- Gpd2 (glycerol phosphate dehydrogenase 2, mitochondrial): Gpd2<tm1Lbr>/Gpd2<tm1Lbr> PMID:12093799
- Hif1an (hypoxia-inducible factor 1, alpha subunit inhibitor): Hif1an<tm1.2Rsjo>/Hif1an<tm1.2Rsjo> PMID:20399150
- Itprid2 (ITPR interacting domain containing 2): Itprid2<tm1Sawa>/Itprid2<tm1Sawa> PMID:19156225
- Kbtbd2 (kelch repeat and BTB (POZ) domain containing 2): Kbtbd2<m1Btlr>/Kbtbd2<m1Btlr> PMID:27708159
- Kmt2b (lysine (K)-specific methyltransferase 2B): Kmt2b<Gena263>/Kmt2b<+> PMID:23826075; Kmt2b<m1H>/Kmt2b<+> PMID:23826075
- Lgals12 (lectin, galactose binding, soluble 12): Lgals12<tm1Ftl>/Lgals12<tm1Ftl> PMID:21969596
- Lipa (lipase A, lysosomal acid type): Lipa<tm1Hodu>/Lipa<tm1Hodu> PMID:11290820
- Lncenc1 (long non-coding RNA, embryonic stem cells expressed 1): Lncenc1<em1Smoc>/Lncenc1<em1Smoc> PMID:33059001; Lncenc1<em2Smoc>/Lncenc1<em2Smoc> PMID:33059001
- Lpin1 (lipin 1): Lpin1<fld>/Lpin1<fld> PMID:10884287
- Maf1 (MAF1 homolog, negative regulator of RNA polymerase III): Maf1<tm1.1Lnh>/Maf1<tm1.1Lnh> PMID:25934505
- Mlxipl (MLX interacting protein-like): Mlxipl<tm1Kuy>/Mlxipl<tm1Kuy> PMID:15118080
- Mstn (myostatin): Mstn<tm1Sjl>/Mstn<tm1Sjl> PMID:11855847; Mstn<lean>/Mstn<lean> PMID:19208906
- Mtfmt (mitochondrial methionyl-tRNA formyltransferase): Mtfmt<em1Heb>/Mtfmt<+> PMID:36983072
- Ncoa3 (nuclear receptor coactivator 3): Ncoa3<tm1Jxu>/Ncoa3<tm1Jxu> PMID:17098861
- Npr3 (natriuretic peptide receptor 3): Npr3<tm1Unc>/Npr3<tm1Unc> PMID:22307324
- Npy6r (neuropeptide Y receptor Y6): Npy6r<tm1Hhzg>/Npy6r<tm1Hhzg> PMID:24411939
- Nr1h4 (nuclear receptor subfamily 1, group H, member 4): Nr1h4<tm1.1Mbj>/Nr1h4<tm1.1Mbj> PMID:23700488
- Nr2c2 (nuclear receptor subfamily 2, group C, member 2): Nr2c2<tm1Amj>/Nr2c2<tm1Amj> PMID:20864514
- Or4m1 (olfactory receptor family 4 subfamily M member 1): Or4m1<em1Tshu>/Or4m1<em1Tshu> PMID:31230984
- Pck1 (phosphoenolpyruvate carboxykinase 1, cytosolic): Pck1<tm1.1Lre>/Pck1<tm1.1Lre> PMID:11792850
- Phf2 (PHD finger protein 2): Phf2<tm1.1Yima>/Phf2<tm1.1Yima> PMID:23274892
- Pla2g1b (phospholipase A2, group IB, pancreas): Pla2g1b<tm1Dyh>/Pla2g1b<tm1Dyh> PMID:12376327
- Plaat3 (phospholipase A and acyltransferase 3): Plaat3<tm1.1Hsul>/Plaat3<tm1.1Hsul> PMID:19136964
- Plin1 (perilipin 1): Plin1<tm1Chan>/Plin1<tm1Chan> PMID:11101849; Plin1<tm1Cdl>/Plin1<tm1Cdl> PMID:11371650
- Plin2 (perilipin 2): Plin2<tm1.1Asg>/Plin2<tm1.1Asg> PMID:23402988
- Ppp1r3g (protein phosphatase 1, regulatory subunit 3G): Ppp1r3g<tm1Nju>/Ppp1r3g<tm1Nju> PMID:27815211
- Prkab1 (protein kinase, AMP-activated, beta 1 non-catalytic subunit): Prkab1<tm1Eihl>/Prkab1<tm1Eihl> PMID:19892703
- Ptpn1 (protein tyrosine phosphatase, non-receptor type 1): Ptpn1<tm1Bbk>/Ptpn1<tm1Bbk> PMID:10891488
- Rapgef3 (Rap guanine nucleotide exchange factor (GEF) 3): Rapgef3<tm1.1Chen>/Rapgef3<tm1.1Chen> PMID:23263987
- Rcan2 (regulator of calcineurin 2): Rcan2<tm1Ypt>/Rcan2<tm1Ypt> PMID:21298050
- Rps6kb1 (ribosomal protein S6 kinase B1): Rps6kb1<tm1Nte>/Rps6kb1<tm1Nte> PMID:28178239
- Sertad2 (SERTA domain containing 2): Sertad2<Gt(OST98734)Lex>/Sertad2<Gt(OST98734)Lex> PMID:23291629
- Sgms2 (sphingomyelin synthase 2): Sgms2<tm1Kenw>/Sgms2<tm1Kenw> PMID:21669879
- Sirt7 (sirtuin 7): Sirt7<tm1Fwa>/Sirt7<tm1Fwa> PMID:24210820
- Slc27a5 (solute carrier family 27 (fatty acid transporter), member 5): Slc27a5<tm1Asta>/Slc27a5<tm1Asta> PMID:16618417
- Slc5a10 (solute carrier family 5 (sodium/glucose cotransporter), member 10): Slc5a10<tm1Csk>/Slc5a10<tm1Csk> PMID:23451068
- Tlr4 (toll-like receptor 4): Tlr4<Lps-d>/Tlr4<Lps-d> PMID:17519423
- Tnks (tankyrase, TRF1-interacting ankyrin-related ADP-ribose polymerase): Tnks<Gt(RRC239)Byg>/Tnks<Gt(RRC239)Byg> PMID:19651815
- Vldlr (very low density lipoprotein receptor): Vldlr<tm1Her>/Vldlr<tm1Her> PMID:7667310
